Organism: Homo sapiens
Source: Rat Genome Database Pathway Ontology annotations
Evidence codes: IMP mutant phenotype; TAS traceable author statement

Genes annotated directly (5):
- PIK3CA (phosphatidylinositol-4,5-bisphosphate 3-kinase catalytic subunit alpha): TAS PMID:18955974; TAS PMID:19078924; TAS PMID:20951313; 1 more
- PTEN (phosphatase and tensin homolog): TAS PMID:18008377; TAS PMID:18955974; TAS PMID:19078924; 2 more
- AKT2 (AKT serine/threonine kinase 2): IMP PMID:15166380; TAS PMID:18955974; TAS PMID:19506583
- AKT3 (AKT serine/threonine kinase 3): TAS PMID:18955974
- AKT1 (AKT serine/threonine kinase 1): TAS PMID:18955974; TAS PMID:21277552

Pathway: altered phosphatidylinositol 3-kinase-Akt signaling pathway
A phosphatidylinositol 3-kinase-Akt signaling pathway that deviates from what its normal course should be. Altered phosphatidylinositol 3-kinase-Akt signaling pathway has been implicated in several forms of cancer. The components of the pathway are attractive targets for the development of therapeutics.
Identifier: PW:0000622
Parent terms: is a phosphatidylinositol 3-kinase-Akt signaling pathway; is a altered phosphatidylinositol 3-kinase class I signaling pathway; is a altered serine/threonine-specific kinase mediated signaling pathway
